GSK180736A
Homo sapiens, Probes & Drugs

Targets (9):
- CSNK2A1 (casein kinase 2 alpha 1): inhibitor; biochemical pActivity 6.01
- CSNK2A2 (casein kinase 2 alpha 2): inhibitor; biochemical pActivity 6.14
- CSNK2A3 (casein kinase 2 alpha 3): inhibitor; biochemical pActivity 6.01
- GRK2 (G protein-coupled receptor kinase 2): biochemical pActivity 6.11; cellular pActivity 6.11
- GRK5 (G protein-coupled receptor kinase 5): biochemical pActivity 4.0
- PRKAA2 (protein kinase AMP-activated catalytic subunit alpha 2): inhibitor; biochemical pActivity 5.85
- ROCK1 (Rho associated coiled-coil containing protein kinase 1): biochemical pActivity 7.06; cellular pActivity 7.85
- RPS6KA1 (ribosomal protein S6 kinase A1): biochemical pActivity 5.51
- RPS6KB1 (ribosomal protein S6 kinase B1): biochemical pActivity 5.54
